# PAK6 (p21 (RAC1) activated kinase 6)

Organism: Homo sapiens
Source: KEA3, PhosphoSitePlus 2021 library
Content: substrates from PhosphoSitePlus

Substrates (6):
MDM2 CTBP1 AR PACSIN1 CTBP2 LIMK1
